microRNA set: TUBE1
Species: Homo sapiens
Database: miEAA, miRTarBase mature

microRNAs (1):
- hsa-miR-124-3p
